decreased interferon level
Mus musculus, Mouse Genome Informatics, Mammalian Phenotype annotations of single-gene genotypes

less than the normal levels of of interferons

Identifier: MP:0014436
Synonyms: reduced interferon level
Parent terms: is a abnormal interferon level; is a decreased cytokine level

Genes whose perturbation gives this phenotype (2):
- Trim41 (tripartite motif-containing 41): Trim41<tm1Caox>/Trim41<tm1Caox> PMID:33640899
- Gt(ROSA)26Sor (gene trap ROSA 26, Philippe Soriano): Gt(ROSA)26Sor<em1(Ube2s)Chaw>/? PMID:32814047
